Gene set: Frequency of needing morning drink of alcohol after heavy drinking session in last year 20412
Species: Homo sapiens
Database: Enrichr library UK Biobank GWAS v1
Set type: genes mapped to variants associated with a trait
Resource: https://www.ukbiobank.ac.uk/tag/gwas/

Genes (1893):
AACS, AADACL2, AADACL4, AADAT, AAK1, AARD, ABCA1, ABCA13, ABCA5, ABCC4, ABHD12, ABL1, ABTB3, ACACB, ACAD11, ACMSD, ACO1, ACOXL, ACSL5, ACTBL2, ACTN4, ACTR3B, ACTRT1, ACTRT2, ACVR2A,
ADAM23, ADAM28, ADAM29, ADAM32, ADAM7, ADAMTS14, ADAMTS16, ADAMTS20, ADAMTS5, ADAMTSL1, ADARB2, ADCK1, ADCY3, ADCY8, ADGB, ADGRA3, ADGRB3, ADGRF1, ADGRL2, ADGRL3, ADGRL4, ADGRV1, ADH5, AFAP1, AFF3,
AFG1L, AFTPH, AGBL1, AGBL3, AGBL4, AGMO, AGO1, AHCYL2, AHR, AIG1, AJAP1, AK5, AKAP1, AKAP11, AKAP19, AKR1E2, AKT3, ALCAM, ALDH1A2, ALDH1B1, ALDH3A2, ALDH7A1, ALG10, ALG9, ALK,
ALX4, AMBRA1, AMPH, AMY1C, AMZ2, ANGPT1, ANKHD1, ANKRD1, ANKRD24, ANKRD30B, ANKRD44, ANKRD50, ANKRD54, ANKRD55, ANKRD6, ANKRD7, ANKS1B, ANO2, ANO3, ANO4, ANO5, ANOS1, ANTXRL, ANXA1, ANXA10,
AOAH, AOX1, AP2S1, APBB1IP, API5, APIP, APOC1, APP, AQP11, AR, ARB2A, ARFGEF1, ARGLU1, ARHGAP15, ARHGAP18, ARHGAP24, ARHGAP27, ARHGAP40, ARHGAP42, ARHGAP44, ARHGAP6, ARHGEF12, ARHGEF26, ARHGEF28, ARHGEF7,
ARHGEF9, ARID1B, ARID3A, ARID5A, ARID5B, ARIH1, ARK2C, ARL15, ARL4C, ARL8B, ARMC3, ARMH3, ARPP21, ARRDC3, ARRDC5, ARSJ, ASB1, ASB5, ASCC3, ASCL4, ASIC4, ASIC5, ASXL3, ATF2, ATIC,
ATL2, ATP10D, ATP11A, ATP2B1, ATP2B3, ATP5F1E, ATP5MG, ATP6AP1L, ATP6AP2, ATP6V1G1, ATP6V1G3, ATP8A1, ATP8B1, ATRNL1, ATXN1, ATXN7L3B, AUH, AUTS2, AVL9, AVP, B3GALT1, B3GAT1, B4GALT4, BABAM2, BANF2,
BANP, BARHL1, BARHL2, BARX2, BBS10, BCAS3, BCAT1, BCHE, BCL6, BCOR, BDKRB2, BEGAIN, BEND6, BFSP2, BICDL1, BICRAL, BIRC6, BLID, BMP15, BMP2, BMP4, BMPR1B, BOP1, BPNT2, BRAF,
BRINP1, BRWD1, BTK, BTRC, BZW1, C11orf40, C12orf71, C12orf75, C14orf39, C1QB, C1QL2, C1QTNF9, C2CD4A, C2orf72, C5orf15, C6orf118, C7orf25, C7orf33, CA10, CACNA1D, CACNA1E, CACNA2D3, CACNB3, CACNG5, CACUL1,
CADM1, CADM2, CADPS2, CALB1, CALHM3, CALML3, CALML5, CALN1, CAMK1D, CAMK1G, CAMSAP1, CAND1, CAP2, CAPZA3, CARM1, CARMIL1, CASK, CASP8, CAV3, CBLN1, CBLN2, CBLN4, CC2D2A, CCBE1, CCDC144NL,
CCDC171, CCDC178, CCDC179, CCDC185, CCDC3, CCDC30, CCDC39, CCDC85A, CCDC90B, CCL13, CCNG2, CCR7, CCSER1, CD109, CD1E, CD200R1, CD226, CD244, CD27, CD300LF, CD46, CD47, CD53, CD93, CD99L2,
CDAN1, CDC42BPB, CDC42EP3, CDC42EP5, CDC50CP, CDC73, CDCA2, CDCA8, CDH10, CDH11, CDH13, CDH18, CDH19, CDH20, CDH22, CDH23, CDH4, CDH5, CDH6, CDH8, CDH9, CDIN1, CDK14, CDK17, CDK6,
CDR1, CEACAM8, CELF2, CELF4, CEMIP2, CENPE, CEP104, CEP128, CEP162, CEP170, CEP295, CEP44, CEP85, CFAP161, CFAP20, CFAP20DC, CFAP276, CFAP418, CFAP65, CFTR, CHCHD7, CHD1, CHD2, CHD6, CHGA,
CHMP6, CHORDC1, CHST9, CHTOP, CIDEA, CIMIP1, CIPC, CIRSR, CIT, CITED2, CLDN1, CLEC4F, CLN6, CLNK, CLSTN2, CLTC, CLVS2, CMPK2, CNBD1, CNKSR2, CNKSR3, CNTN3, CNTN4, CNTN5, CNTN6,
CNTNAP2, CNTNAP5, COBL, COG5, COG6, COL13A1, COL15A1, COL19A1, COL1A2, COL24A1, COL4A4, COL5A2, COLEC10, COMMD2, COPS8, COQ7, CORIN, COX18, COX19, COX7C, CPA2, CPB1, CPEB3, CPXCR1, CPXM2,
CRACD, CRACR2B, CREB1, CREB5, CRIM1, CROT, CRY2, CRYBA1, CRYBA4, CRYL1, CSMD1, CSMD3, CSNK1G3, CSPP1, CST5, CSTPP1, CTBP2, CTNNA2, CTNNA3, CTNNB1, CTNND2, CTNS, CTPS2, CTXN3, CUEDC1,
CUL5, CXCL12, CXXC4, CXXC5, CYBRD1, CYLC1, CYLC2, CYP26A1, CYP27C1, CYP2A7, CYP2C19, CYP2C8, CYP2J2, CYP46A1, CYP4B1, CYP4F2, CYP4F22, CYRIA, CYSLTR1, CYTL1, DAAM1, DAB1, DAB2, DACH1, DACH2,
DACT2, DAOA, DCAF5, DCC, DCD, DCDC2, DCHS2, DCLK1, DCLK2, DCN, DDIT4L, DDR2, DDX18, DDX39A, DDX43, DDX53, DEFB115, DENND1B, DENND4A, DENND5A, DENND6A, DERA, DGCR2, DHCR24, DHFR,
DHX35, DHX40, DIAPH2, DIAPH3, DIO2, DIO3, DIP2C, DIS3, DKK2, DLC1, DLG2, DLGAP2, DLGAP4, DMAC1, DMD, DNAAF6, DNAH10, DNAH7, DNAI4, DNAJC19, DNAJC6, DNASE2B, DOCK10, DOCK2, DOCK8-AS1,
DOK5, DPCD, DPP6, DPPA4, DPT, DPY19L1, DPYD, DRD1, DSC1, DSCAM, DSCAML1, DSCR4, DSPP, DTNB, DTWD2, DUSP26, DUSP5, DYNC2H1, DYRK2, DYSF, EBF2, EDAR, EDEM1, EDIL3, EDNRA,
EEA1, EEPD1, EFCAB11, EFNA5, EGFL7, EGLN3, EHBP1, EIF3D, EIF4E, EIF4EBP2, EIPR1, ELAVL1, ELAVL2, ELL, EMB, EMILIN3, EML4, ENDOD1, ENOX1, ENPEP, ENPP1, ENPP4, EPB41L4A, EPCAM, EPDR1,
EPG5, EPHA2, EPHA4, EPHA5, EPHA6, EPHA7, EPM2A, EPS15L1, EPS8, EPSTI1, EQTN, ERCC8, ERICH1, ERICH6B, ERMARD, ESR1, ESR2, ESX1, ESYT1, ETAA1, ETV1, ETV5, EXOC4, EXOC6B, EYA1,
EYA2, EYA3, EYA4, F2, FAAH2, FAH, FAM110B, FAM110D, FAM124B, FAM135B, FAM169BP, FAM174A, FAM181B, FAM193A, FAM193B, FAM20A, FAM47A, FAM47B, FAM81B, FANK1, FARP1, FAS, FAT3, FAT4, FBLN2,
FBN3, FBXL7, FBXO11, FBXO33, FBXO8, FCAMR, FCGBP, FER, FEZ2, FGF12, FGF13, FGF18, FGF9, FGGY, FHL5, FKBP1C, FLI1, FLNB, FLYWCH1, FMN2, FMR1, FN1, FOCAD, FOXA2, FOXF1,
FOXF2, FOXG1, FOXK1, FOXP1, FOXP2, FRAS1, FRMPD3, FST, FSTL5, FTO, FUCA2, FYB1, FYB2, FYN, FZD10, FZD2, FZD8, GABARAPL3, GABBR2, GABRE, GABRG2, GABRG3, GALC, GALNT13, GALNT15,
GALNT2, GALNTL6, GAPVD1, GAS1, GATA3, GATA5, GBE1, GBGT1, GBP5, GCC1, GCLC, GDA, GDNF, GFI1, GFPT2, GGTLC1, GHR, GHRHR, GHSR, GKN1, GLCE, GLI2, GLI3, GLIS3, GLRA2,
GLRX3, GMEB1, GMPS, GNAL, GNG7, GNS, GOLM1, GON4L, GORASP2, GOSR1, GOT1, GPAM, GPAT3, GPATCH2, GPC5, GPD1L, GPHN, GPR12, GPR137B, GPR149, GPR26, GPR35, GPR75-ASB3, GPX3, GRAMD2B,
GREB1L, GRHL1, GRIA3, GRIA4, GRID1, GRIN2A, GRIN2B, GRIP1, GRK3, GRM1, GRM7, GSAP, GSG1L, GTF2IRD1, GTPBP2, GTSCR1, GUCA1C, GUCY1A2, GUCY2C, GUCY2F, GUF1, GYPC, H3-5, H6PD, HAND2,
HAO1, HAO2, HAPSTR1, HCK, HCN1, HCST, HDAC4, HDGFL1, HECTD1, HECW1, HELT, HEMK2, HERPUD2, HES1, HEXIM1, HGF, HHAT, HIF1AN, HINT1, HIVEP3, HKDC1, HLX, HMGA2, HMGB4, HMGCS1,
HNF1B, HNF4G, HNMT, HPSE2, HRH1, HS1BP3, HS3ST2, HS3ST3B1, HS3ST4, HS6ST2, HS6ST3, HSD17B3, HSD17B4, HSF2, HSPB9, HTR1E, HTR2C, HTR3B, HTR3D, HTR7, HYDIN, IBTK, ID4, IER5, IFI44L,
IFITM10, IFNE, IFNG, IFRD1, IFT57, IFTAP, IGBP1, IGF1, IGF2R, IGFBP3, IGFBP7, IGLL5, IL17RD, IL19, IL1RAPL1, IL20RA, IL2RA, IMMP2L, INO80, INSC, INSR, IPMK, IPO11, IPO8, IQCE,
IQCH, IQCJ-SCHIP1, IQSEC1, IRAG1, IRAK1BP1, IRF8, IRX1, IRX2, IRX2-DT, IRX3, IRX4, ISL1, ISX, ITGA7, ITGA8, ITGA9, ITGAL, ITIH2, ITLN1, ITM2A, ITPR1, ITPRIP, IVNS1ABP, IZUMO3, JAG1,
JAK2, JAKMIP1, JAZF1, JCAD, JPH2, JRKL, KANK1, KAT6B, KATNAL1, KCNA4, KCNAB1, KCNB2, KCNC2, KCND3, KCNH1, KCNH5, KCNH7, KCNH8, KCNIP1, KCNIP4, KCNJ12, KCNJ2, KCNJ3, KCNK1, KCNK2,
KCNQ3, KCNS3, KCNT2, KCNU1, KCNV2, KCTD1, KCTD12, KCTD16, KCTD20, KCTD3, KCTD8, KDM5A, KDM8, KHDRBS2, KHDRBS3, KIAA0825, KIAA1217, KIAA1671, KIF13B, KIF14, KIF20B, KIF26B, KIF2B, KIF6, KIFBP,
KIT, KLF10, KLF12, KLF5, KLF6, KLHL1, KLHL18, KLHL29, KLHL3, KLHL4, KMT2C, KRABD4, KREMEN1, KRT34, KRT6C, KRTAP19-8, KRTAP5-2, KTN1, KYNU, L1TD1, L3MBTL4, LACC1, LAIR2, LAMC1, LANCL1,
LARGE1, LBH, LCORL, LDAF1, LDLRAD3, LDLRAD4, LGI1, LGI2, LGR6, LHCGR, LHFPL3, LIM2, LIMCH1, LIMD1, LINC00692, LINC00923, LINC01098, LINC01550, LINC01561, LINC01619, LINC02872, LINC02898, LINC02906, LINC02912, LINC02914,
LINC03122, LINGO2, LIPI, LMAN2L, LMO7DN, LMX1A, LMX1B, LNPK, LNX1, LONRF1, LPAR4, LPCAT1, LPGAT1, LPIN1, LPP, LRATD2, LRFN5, LRIG1, LRP1B, LRP8, LRRC31, LRRC4C, LRRC7, LRRN1, LRRTM4,
LRTM1, LSAMP, LTBP1, LURAP1L, LUZP1, LUZP2, LY9, LYPD1, LYRM9, LYZL1, MAB21L1, MACROD2, MAD1L1, MAF, MAFB, MAGEC2, MAGED1, MAGI1, MAGI2, MAK, MALRD1, MAML2, MAML3, MAN1A1, MANBAL,
MAOA, MAOB, MAP2, MAP2K4, MAP3K4, MAP4, MAP6, MAP9, MAPK1, MARCHF10, MARCHF3, MARCKS, MAST4, MAT2B, MBD1, MBOAT2, MCC, MCF2, MCF2L, MCHR2, MCM9, MCTP2, MDFIC, MDGA1, MDGA2,
ME1, ME2, MECOM, MED10, MED13, MEGF6, MEI4, MEIS1, MELTF, MERTK, METTL4, MFHAS1, MGAT5, MGAT5B, MGME1, MGMT, MIA2, MICAL2, MICAL3, MICU3, MIGA1, MINAR1, MINDY3, MIR646HG, MIS18BP1,
MITF, MKX, MLIP, MMADHC, MMP16, MMS22L, MNX1, MORC3, MPC1, MPP7, MPPED1, MREG, MRM1, MRPL36, MRPL39, MRPS22, MRPS23, MRPS9, MRTFB, MSH6, MSR1, MSRA, MSX2, MT3, MTA3,
MTHFD1L, MTM1, MTMR14, MTPAP, MTPN, MTRNR2L11, MTRNR2L9, MTRR, MTSS1, MTUS2, MTX2, MUSK, MYBL2, MYBPC1, MYC, MYH10, MYH14, MYL1, MYO10, MYO16, MYO1D, MYO9A, MYOZ3, MYT1, MYT1L,
NAA11, NAALADL2, NAB1, NAB2, NALF1, NALF2, NAP1L4, NARF, NARS2, NAT1, NAV2, NAV3, NBEA, NCAM2, NCK2, NCOA2, NCOA3, NCOA6, NCOR1, NCOR2, NDFIP2, NDN, NDST3, NDUFV2, NEBL,
NECAB1, NECTIN3, NEDD1, NEDD4L, NEFM, NEK10, NEK2, NEK6, NELL1, NELL2, NEO1, NET1, NEUROD1, NEXMIF, NFIA, NFIB, NFIX, NFKBIA, NGDN, NGEF, NID1, NIPSNAP2, NKAIN2, NKAIN3, NKD1,
NKX2-4, NLGN1, NLRC3, NNT, NOL4, NOS1, NOVA1, NOX3, NPAP1, NPAS3, NPBWR1, NPFFR2, NPHP3, NPNT, NPVF, NR1H4, NR2F1, NR3C1, NR3C2, NR4A2, NRAP, NRDE2, NRG1, NRG3, NRK,
NRN1, NRXN1, NRXN3, NSMCE2, NSMCE3, NT5E, NTAQ1, NUAK1, NUDCD3, NUDT12, NUF2, NUFIP1, NXPH1, NYX, OAS2, OBI1, OFCC1, OGT, OLFM1, OLFM3, OLFM4, OOSP2, OPCML, OPN4, OPN5,
OPRM1, OR10V1, OR11G2, OR13A1, OR14C36, OR5H15, OR8K1, ORC5, OSBPL1A, OSMR, OSR1, OSTN, OTOGL, OTOL1, OTOP1, OTOR, OXR1, P2RY1, P4HA1, PABPC4L, PABPC5, PACRG, PACRGL, PADI2, PALLD,
PALM2AKAP2, PAPLN, PAPOLG, PAPPA, PAPSS1, PAPSS2, PAQR5, PAQR9, PARD3, PARD3B, PARK7, PARM1, PARP8, PARPBP, PAX6, PBX1, PCBP2, PCDH1, PCDH10, PCDH11X, PCDH15, PCDH18, PCDH20, PCDH7, PCDHA6,
PCLO, PCMT1, PCSK1, PCSK5, PDCD10, PDCD6IP, PDE11A, PDE2A, PDE3A, PDE4D, PDE5A, PDE7B, PDE8B, PDHA1, PDHA2, PDIA3, PDP1, PDPN, PDS5A, PDS5B, PDZRN3, PDZRN4, PELI2, PELO, PEX14,
PFKP, PFN2, PGAP1, PGBD5, PGRMC2, PHACTR2, PHEX, PHF8, PICALM, PIEZO2, PIGK, PIK3AP1, PIK3C3, PIRT, PITPNC1, PKHD1, PKIB, PKN2, PLA2G4A, PLAGL1, PLCB1, PLCB3, PLCB4, PLCG2, PLCL2,
PLCXD2, PLEK, PLEKHA1, PLEKHA6, PLEKHD1, PLEKHM3, PLIN1, PLK2, PLS3, PLSCR5, PLXNA2, PLXNA4, PNLIPRP2, PNPLA4, POF1B, POLD3, POLR1F, POLR2M, POLR3B, POLR3E, POM121L12, PON2, POP4, POP5, POU2F2,
POU3F2, POU3F3, POU3F4, POU5F1B, PPEF1, PPL, PPM1L, PPP1R13B, PPP1R36, PPP2R2B, PPP2R3A, PPP3CA, PRAC1, PRCP, PRDM1, PRDM13, PRDM16, PRDM6, PRELID2, PRICKLE1, PRIM2, PRIMA1, PRKAG2, PRKCB, PRKDC,
PRKN, PRMT6, PRNP, PROK2, PROX1, PRR12, PRR15, PRR16, PRR32, PRRC2B, PRRG1, PRSS12, PRSS46P, PRTFDC1, PSMD7, PTBP2, PTCH1, PTGER3, PTGER4, PTGFR, PTGS2, PTH2R, PTPA, PTPN2, PTPN4,
PTPRB, PTPRC, PTPRD, PTPRG, PTPRJ, PTPRK, PTPRM, PTPRR, PTPRT, PTPRU, PXDN, PXDNL, PYDC2, QDPR, QKI, R3HCC1L, RAB27A, RAB28, RAB6C, RAB9A, RABL2A, RABL6, RAD21, RAD23B, RAD51AP2,
RALB, RALGAPB, RALYL, RAMP3, RANBP17, RANBP3L, RAP2A, RAPGEF2, RARB, RASA3, RASEF, RASGEF1A, RASGEF1B, RASGRP3, RBCK1, RBFOX1, RBFOX3, RBM12, RBM19, RBM26, RBMX2, RCAN2, RCBTB1, RCSD1, REG3G,
RELN, RET, RETREG3, REXO1, RFLNB, RFX3, RGMB, RGPD3, RGS10, RGS12, RGS21, RGS6, RGS7, RHBDL2, RHCG, RHOQ, RIMBP2, RIMS1, RIMS2, RING1, RIOK3, RIT2, RNF125, RNF128, RNF130,
RNF133, RNF145, RNF150, RNF152, RNF175, RNF180, RNF216, RNF32-DT, ROBO1, ROBO2, ROPN1, RORA, RORB, RPF2, RPH3AL, RPL38, RPRD1B, RPRM, RPS24, RPS29, RPS6KA3, RPS6KA6, RPTOR, RPUSD4, RRAGC,
RSPO2, RSPO3, RTL9, RTN1, RTN4, RUFY2, RUFY3, RYK, RYR1, RYR2, RYR3, SACK1A, SALL3, SAMD12, SAMD5, SASH1, SATB1, SAXO1, SBF2, SCAI, SCAPER, SCRG1, SDK1, SEC11C, SEC23A,
SEC24D, SEM1, SEMA3A, SEMA3D, SEMA3E, SENP7, SEPTIN5, SEPTIN9, SERGEF, SERPINA1, SERPINA11, SERPINB8, SETBP1, SETD1B, SETD7, SFMBT2, SFSWAP, SFXN5, SGCG, SGCZ, SGPP2, SGSM1, SH2D1B, SH2D4B, SH3GL2,
SH3GLB1, SH3RF3, SH3TC2, SH3YL1, SHISA9, SI, SIAH3, SIPA1L2, SKAP1, SKOR2, SLC10A2, SLC13A2, SLC15A1, SLC15A3, SLC16A1, SLC16A7, SLC17A6, SLC18A1, SLC19A1, SLC19A3, SLC22A10, SLC22A16, SLC22A2, SLC22A23, SLC22A25,
SLC24A2, SLC25A46, SLC25A48, SLC26A7, SLC28A3, SLC2A5, SLC35B3, SLC35D4, SLC35F1, SLC35F4, SLC38A6, SLC38A9, SLC39A11, SLC41A2, SLC5A9, SLC6A15, SLC6A5, SLC7A14, SLC8A1, SLC9A4, SLC9A7, SLC9A9, SLCO4C1, SLF2, SLIT2,
SLIT3, SLITRK1, SLITRK2, SMAD1, SMAD3, SMAP2, SMARCA2, SMARCE1, SMC5, SMG6, SMG7, SMIM21, SMLR1, SMNDC1, SMYD3, SNAP25, SNCA, SNCAIP, SND1, SNTB1, SNTG1, SNTG2, SNX16, SNX19, SNX7,
SORBS2, SORCS1, SORCS2, SORCS3, SOX11, SOX3, SOX30, SOX4, SOX9, SP3, SP4, SPACA1, SPACA7, SPAG16, SPAG17, SPAG9, SPANXN4, SPATA19, SPATA31D1, SPATA7, SPATA8, SPATS1, SPECC1, SPIDR, SPIN4,
SPINK2, SPINT3, SPMAP2, SPOCK1, SPP2, SPRED2, SPRY1, SPRY2, SPRY4, SPTLC3, SRBD1, SRGAP3, SS18, SSBP3, SSH2, SSTR1, SSTR5, ST20, ST8SIA2, STAC, STAM, STAU1, STAU2, STEAP3, STK3,
STK32A, STK32C, STMN2, STRA6, STRA8, STX8, STXBP1, STXBP5, SUCLA2, SUCLG1, SUCO, SUFU, SULF1, SUPT3H, SUV39H2, SV2C, SYNCRIP, SYT10, SYT14, SYT4, SYT6, TAC1, TAC4, TACC2, TACR3,
TAF1B, TAFA1, TAFA2, TAFA5, TAGLN3, TANC1, TANC2, TAPBP, TAS2R14, TAS2R60, TBC1D14, TBC1D22A, TBC1D4, TBC1D5, TBCA, TBX22, TBX3, TCEAL5, TCERG1L, TCF12, TCF4, TCP11, TDRD15, TEC, TECPR2,
TECRL, TEF, TENM1, TENM2, TENM3, TENM4, TENT5A, TERF2IP, TEX13A, TGFA, TGFBR3, TGIF2LX, TGM3, THADA, THNSL2, THSD7A, TIAM2, TIFA, TIGD2, TIMM13, TJP1, TJP2, TJP3, TLE1, TLK2,
TLN2, TLX1, TM9SF4, TMC3, TMCC3, TMCO4, TMEFF2, TMEM101, TMEM106B, TMEM108, TMEM132B, TMEM132C, TMEM168, TMEM17, TMEM178A, TMEM178B, TMEM179, TMEM200C, TMEM225, TMEM33, TMEM38B, TMEM39B, TMEM47, TMEM9, TMPRSS15,
TMTC2, TNFAIP3, TNFRSF10C, TNFRSF13B, TNFRSF8, TNFSF15, TNR, TNRC6A, TOP1MT, TP53I11, TPCN2, TPH1, TPST2, TRANK1, TRAPPC9, TRDN, TREM1, TRERF1, TRIB2, TRIM24, TRIM29, TRIM36, TRIM42, TRIM49C, TRIM61,
TRIM9, TRIML1, TRIO, TRIOBP, TRMT11, TRMT44, TRPC6, TRPM6, TRPS1, TSC22D2, TSHZ2, TSHZ3, TSLIG3A, TSPAN17, TSPAN2, TSPAN9, TTC17, TTC32, TTC39B, TTC39C, TTLL11, TTLL5, TTLL7, TTN, TUBA3C,
TULP4, TUSC3, TUT7, TXNDC16, TXNL1, TYRP1, TYW1, TYW1B, TYW3, TYW5, U2AF1, UACA, UBAP2L, UBASH3B, UBE2E2, UBE2E3, UBE2I, UBE2O, UBE2QL1, UBE2U, UBE2V1, UBE3A, UBL3, UCHL5, UCK2,
UFM1, UGGT1, UGGT2, UMAD1, UMODL1, UMODL1-AS1, UNC13B, UNC5B, UNC5C, UNC5CL, UNC5D, UNK, UQCRFS1, USP3, USP34, USP38, USP46, USP54, VAPA, VBP1, VCX2, VCX3A, VGLL1, VGLL3, VPS37A,
VPS50, VPS54, VPS8, VRK1, VRK2, VSIG1, VWA3B, VWC2, VWC2L, WDR4, WDR72, WDSUB1, WFDC1, WHRN, WNT11, WNT7A, WSCD1, WWOX, XCL1, XIRP2, XKR6, XPO6, XRCC4, XRN1, XYLT1,
YAE1, YES1, YTHDF3, YY1, ZBBX, ZBED5, ZBTB20, ZBTB40, ZC3H12A, ZC3H7A, ZC4H2, ZCWPW2, ZDHHC14, ZEB2, ZFAT, ZFHX4, ZFP42, ZFP92, ZFYVE1, ZFYVE21, ZFYVE28, ZIC1, ZIC3, ZIC4, ZMYM2,
ZMYM5, ZMYND19, ZNF148, ZNF157, ZNF169, ZNF230, ZNF232, ZNF280D, ZNF32, ZNF326, ZNF334, ZNF33B, ZNF354A, ZNF385D, ZNF398, ZNF407, ZNF438, ZNF445, ZNF507, ZNF518B, ZNF536, ZNF606, ZNF608, ZNF649, ZNF681,
ZNF692, ZNF706, ZNF724, ZNF775, ZNF782, ZNF799, ZNF804A, ZNF812P, ZNF827, ZNF844, ZNF845, ZNF91, ZNRF2, ZNRF3, ZPLD1, ZWINT, ZXDA, ZZEF1
